Organism: Mus musculus
Source: MSigDB 2026.2.Mm, GO cellular component

Members (19):
- Adamts10 (ADAM metallopeptidase with thrombospondin type 1 motif 10)
- Col16a1 (collagen, type XVI, alpha 1)
- Col6a1 (collagen, type VI, alpha 1)
- Col6a2 (collagen, type VI, alpha 2)
- Col6a3 (collagen, type VI, alpha 3)
- Fbn1 (fibrillin 1)
- Fbn2 (fibrillin 2)
- Hspg2 (perlecan (heparan sulfate proteoglycan 2))
- Ltbp1 (latent transforming growth factor beta binding protein 1)
- Ltbp4 (latent transforming growth factor beta binding protein 4)
- Mfap1a (microfibrillar-associated protein 1A)
- Mfap1b (microfibrillar-associated protein 1B)
- Mfap2 (microfibrillar-associated protein 2)
- Mfap3 (microfibrillar-associated protein 3)
- Mfap4 (microfibrillar-associated protein 4)
- Mfap5 (microfibrillar associated protein 5)
- Thsd4 (thrombospondin, type I, domain containing 4)
- Vcan (versican)
- Vtn (vitronectin)

Gene set: GOCC_MICROFIBRIL
microfibril
Exact source: GO:0001527
